Organism: Mus musculus
Source: MSigDB 2026.2.Mm, Mammalian Phenotype Ontology

Members (11):
Agr2, Atp4b, Foxl1, Gpx7, Hrh2, Kcnq1, Keap1, Neurog3, Ocln, Runx3, Tff1

Gene list: MP_STOMACH_MUCOSA_HYPERPLASIA
increase in the number of normal cells in normal arrangement in the stomach mucosa, typically resulting in increased thickness
Exact source: MP:0010799
